GO term: spindle matrix
Species: Xenopus laevis
Database: Gene Ontology annotations
Description: A proteinaceous, nuclear-derived structure that embeds the microtubule spindle apparatus from pole to pole in a microtubule-independent manner during mitosis.
Identifier: GO:1990047
Parent terms: is a cellular anatomical structure; part of cytoskeleton
Aspect: cellular component
Evidence codes: IDA direct assay

Genes annotated directly (1):
- znf207.S (zinc finger protein 207 S homeolog): located in, IDA PMID:26388440
